Organism: Homo sapiens
Source: DSigDB
Evidence: PubChem bioassay activity

Targets (1):
- AHR (aryl hydrocarbon receptor): AhR Potency (uM) 10.5909 uM

Compound: aspartame
